# NONMMUG000538

Organism: Mus musculus
Source: miEAA, NPInter mature

microRNAs (4):
mmu-miR-1197-3p, mmu-miR-411-3p, mmu-miR-379-5p, mmu-miR-18b-5p
